# Limb dystonia

Organism: Homo sapiens
Source: Enrichr library Rare Diseases GeneRIF ARCHS4 Predictions
Set type: genes associated with a disease
Resource: https://www.ncbi.nlm.nih.gov/gene/about-generif

Genes (200):
ABCA2, ABR, ACAP3, ADAM11, ADGRB2, ADORA1, AGAP2, AGAP3, AK5, APBB1, APLP1, ARHGEF25, ASPNAT, ATP1A3, ATP2B2, ATP2B3, ATP6V0A1, B3GAT1, BCL2L2, BRSK1, BSN, CA11, CABP1, CADM3, CALM1,
CALM3, CAMK2A, CAMK2B, CAMK2N1, CAMKK2, CAMTA2, CASKIN1, CCK, CDK5R2, CEND1, CHD5, CHN1, CHRM1, CLIP3, CLSTN3, CNTNAP1, CPLX1, CPLX2, CPNE6, CTIF, DCTN1, DDN, DIRAS1, DIRAS2, DLG4,
DLGAP1, DLGAP3, DNAJB2, DNAJC6, DNM1, DOCK3, EPB41L1, FAIM2, FAM131B, FAM163B, FBXL16, FBXO41, GABBR1, GABRA1, GABRD, GAS7, GDI1, GNAO1, GPRC5B, GRIN1, HAPLN4, HCN2, HPCA, HPCAL4, IDS,
IGSF8, IQSEC2, IQSEC3, JPH3, KCNA2, KCNC1, KCNC3, KCNH3, KCNJ4, KCNJ9, KCNQ2, KCNS1, KCNT1, KIAA0513, KIF1A, KIF3C, KIF5A, KLC2, KNDC1, LGI3, LMTK3, LYNX1, MAP1A, MAP3K10, MAP4,
MAPK8IP1, MAPK8IP2, MAPK8IP3, MAPRE3, MBP, MGAT5B, MTSS2, MTURN, NAPB, NCDN, NCS1, NDRG2, NDRG4, NGEF, NPTX1, NPTXR, NRGN, NRXN2, OLFM1, PACSIN1, PAQR6, PCDHGC5, PDZD4, PEX5L, PHF24,
PHYHIP, PI4KA, PIP5K1C, PKD1, PLEKHB1, PLEKHM2, PNMA8B, PPFIA3, PPFIA4, PPP2R2C, PPP2R5B, PPP3R1, PRKAR1B, PRKCZ, PSD, RAB3A, RAB6B, RAP1GAP, RAPGEF4, RASGRF1, RIMS3, RP5-1187M17.10, RPH3A, RUNDC3A, RUSC2,
SCAMP5, SCN1B, SCN2B, SEPTIN4, SEPTIN5, SLC12A5, SLC17A7, SLC1A2, SLC22A17, SLC25A23, SLC6A1, SLC6A17, SLC6A7, SLC8A2, SNAP25, SNAP91, SNCB, SNPH, SPRYD3, SPTAN1, SPTBN4, SRCIN1, STX1A, STX1B, STXBP1,
SULT4A1, SV2A, SV2B, SYN1, SYN2, SYNGR1, SYP, SYT1, SYT7, TEF, THRA, TMEM151A, TMEM151B, TMEM59L, TOLLIP, TOM1L2, TPPP, TUBB4A, UNC13A, UNC5A, VAMP2, VSNL1, WBP2, YWHAG, YWHAH
